Organism: Homo sapiens
Source: miEAA, KEGG mature

microRNAs (1191):
hsa-let-7a-5p, hsa-let-7b-5p, hsa-let-7c-5p, hsa-let-7d-5p, hsa-let-7e-5p, hsa-let-7f-2-3p, hsa-let-7f-5p, hsa-let-7g-3p, hsa-let-7g-5p, hsa-let-7i-5p, hsa-miR-1-3p, hsa-miR-100-3p, hsa-miR-100-5p, hsa-miR-101-3p, hsa-miR-101-5p, hsa-miR-103a-3p, hsa-miR-103b, hsa-miR-105-5p, hsa-miR-106a-5p, hsa-miR-106b-5p, hsa-miR-107, hsa-miR-10a-3p, hsa-miR-10a-5p, hsa-miR-10b-5p, hsa-miR-1178-3p,
hsa-miR-1178-5p, hsa-miR-1182, hsa-miR-1183, hsa-miR-1185-1-3p, hsa-miR-1185-2-3p, hsa-miR-1200, hsa-miR-1202, hsa-miR-1203, hsa-miR-1207-3p, hsa-miR-1207-5p, hsa-miR-1208, hsa-miR-122-5p, hsa-miR-1225-3p, hsa-miR-1226-3p, hsa-miR-1226-5p, hsa-miR-1227-5p, hsa-miR-1228-3p, hsa-miR-1228-5p, hsa-miR-122b-5p, hsa-miR-1231, hsa-miR-1233-3p, hsa-miR-1234-3p, hsa-miR-1236-3p, hsa-miR-124-3p, hsa-miR-1244,
hsa-miR-1245a, hsa-miR-1247-3p, hsa-miR-1249-5p, hsa-miR-1250-3p, hsa-miR-1253, hsa-miR-1255a, hsa-miR-1255b-5p, hsa-miR-1258, hsa-miR-125a-3p, hsa-miR-125a-5p, hsa-miR-125b-1-3p, hsa-miR-125b-5p, hsa-miR-126-3p, hsa-miR-126-5p, hsa-miR-1261, hsa-miR-1265, hsa-miR-1266-3p, hsa-miR-1267, hsa-miR-1268a, hsa-miR-1268b, hsa-miR-127-5p, hsa-miR-1273h-3p, hsa-miR-1276, hsa-miR-1277-5p, hsa-miR-128-1-5p,
hsa-miR-128-2-5p, hsa-miR-128-3p, hsa-miR-1281, hsa-miR-1284, hsa-miR-1285-3p, hsa-miR-129-5p, hsa-miR-1292-3p, hsa-miR-1292-5p, hsa-miR-1293, hsa-miR-1294, hsa-miR-1295b-3p, hsa-miR-1295b-5p, hsa-miR-1296-3p, hsa-miR-1296-5p, hsa-miR-1303, hsa-miR-1304-3p, hsa-miR-1304-5p, hsa-miR-1305, hsa-miR-1306-5p, hsa-miR-1307-3p, hsa-miR-130a-3p, hsa-miR-130a-5p, hsa-miR-130b-3p, hsa-miR-130b-5p, hsa-miR-132-3p,
hsa-miR-1321, hsa-miR-1324, hsa-miR-133a-3p, hsa-miR-133b, hsa-miR-1343-3p, hsa-miR-1343-5p, hsa-miR-135a-5p, hsa-miR-135b-5p, hsa-miR-136-5p, hsa-miR-137-3p, hsa-miR-138-5p, hsa-miR-139-5p, hsa-miR-140-3p, hsa-miR-140-5p, hsa-miR-141-3p, hsa-miR-142-3p, hsa-miR-142-5p, hsa-miR-143-3p, hsa-miR-143-5p, hsa-miR-144-3p, hsa-miR-145-5p, hsa-miR-1468-3p, hsa-miR-146a-5p, hsa-miR-146b-3p, hsa-miR-146b-5p,
hsa-miR-1470, hsa-miR-148a-3p, hsa-miR-148a-5p, hsa-miR-148b-3p, hsa-miR-149-3p, hsa-miR-149-5p, hsa-miR-150-5p, hsa-miR-151a-3p, hsa-miR-151a-5p, hsa-miR-151b, hsa-miR-152-3p, hsa-miR-153-5p, hsa-miR-154-3p, hsa-miR-154-5p, hsa-miR-155-3p, hsa-miR-155-5p, hsa-miR-15a-5p, hsa-miR-15b-5p, hsa-miR-16-1-3p, hsa-miR-16-5p, hsa-miR-17-5p, hsa-miR-181a-2-3p, hsa-miR-181a-5p, hsa-miR-181b-2-3p, hsa-miR-181b-3p,
hsa-miR-181b-5p, hsa-miR-1827, hsa-miR-183-3p, hsa-miR-184, hsa-miR-185-3p, hsa-miR-185-5p, hsa-miR-186-3p, hsa-miR-186-5p, hsa-miR-187-3p, hsa-miR-187-5p, hsa-miR-188-5p, hsa-miR-18a-3p, hsa-miR-18a-5p, hsa-miR-18b-3p, hsa-miR-18b-5p, hsa-miR-1909-3p, hsa-miR-190a-3p, hsa-miR-1910-3p, hsa-miR-1912-3p, hsa-miR-1914-3p, hsa-miR-1915-3p, hsa-miR-192-3p, hsa-miR-192-5p, hsa-miR-193a-3p, hsa-miR-193a-5p,
hsa-miR-193b-3p, hsa-miR-193b-5p, hsa-miR-194-5p, hsa-miR-195-5p, hsa-miR-196a-3p, hsa-miR-196a-5p, hsa-miR-196b-3p, hsa-miR-196b-5p, hsa-miR-197-3p, hsa-miR-1972, hsa-miR-198, hsa-miR-199a-3p, hsa-miR-199a-5p, hsa-miR-199b-3p, hsa-miR-19a-3p, hsa-miR-19a-5p, hsa-miR-19b-1-5p, hsa-miR-19b-2-5p, hsa-miR-19b-3p, hsa-miR-200a-3p, hsa-miR-200b-3p, hsa-miR-200c-3p, hsa-miR-200c-5p, hsa-miR-202-3p, hsa-miR-203a-3p,
hsa-miR-203b-3p, hsa-miR-204-5p, hsa-miR-205-5p, hsa-miR-2054, hsa-miR-206, hsa-miR-208a-3p, hsa-miR-208b-3p, hsa-miR-20a-5p, hsa-miR-20b-5p, hsa-miR-21-5p, hsa-miR-211-5p, hsa-miR-2110, hsa-miR-2115-3p, hsa-miR-2115-5p, hsa-miR-2117, hsa-miR-212-3p, hsa-miR-214-3p, hsa-miR-215-3p, hsa-miR-215-5p, hsa-miR-216b-3p, hsa-miR-216b-5p, hsa-miR-218-1-3p, hsa-miR-218-5p, hsa-miR-219a-2-3p, hsa-miR-219b-3p,
hsa-miR-22-3p, hsa-miR-221-3p, hsa-miR-222-3p, hsa-miR-222-5p, hsa-miR-223-3p, hsa-miR-223-5p, hsa-miR-224-5p, hsa-miR-2276-3p, hsa-miR-2276-5p, hsa-miR-2278, hsa-miR-2392, hsa-miR-23a-3p, hsa-miR-23a-5p, hsa-miR-23b-3p, hsa-miR-23c, hsa-miR-24-3p, hsa-miR-2467-3p, hsa-miR-2467-5p, hsa-miR-25-3p, hsa-miR-25-5p, hsa-miR-2681-5p, hsa-miR-2682-3p, hsa-miR-2682-5p, hsa-miR-26a-1-3p, hsa-miR-26a-2-3p,
hsa-miR-26a-5p, hsa-miR-26b-5p, hsa-miR-27a-3p, hsa-miR-27a-5p, hsa-miR-27b-3p, hsa-miR-28-5p, hsa-miR-2861, hsa-miR-296-3p, hsa-miR-296-5p, hsa-miR-297, hsa-miR-299-5p, hsa-miR-29a-3p, hsa-miR-29a-5p, hsa-miR-29b-1-5p, hsa-miR-29b-3p, hsa-miR-29c-3p, hsa-miR-300, hsa-miR-301a-3p, hsa-miR-301b-3p, hsa-miR-302a-3p, hsa-miR-302a-5p, hsa-miR-302b-3p, hsa-miR-302c-3p, hsa-miR-302d-3p, hsa-miR-302e,
hsa-miR-302f, hsa-miR-3064-3p, hsa-miR-3065-3p, hsa-miR-3065-5p, hsa-miR-3074-5p, hsa-miR-30a-5p, hsa-miR-30b-5p, hsa-miR-30c-5p, hsa-miR-30d-5p, hsa-miR-30e-3p, hsa-miR-30e-5p, hsa-miR-3119, hsa-miR-3120-5p, hsa-miR-3121-3p, hsa-miR-3121-5p, hsa-miR-3123, hsa-miR-3124-3p, hsa-miR-3125, hsa-miR-3129-5p, hsa-miR-3130-5p, hsa-miR-3133, hsa-miR-3134, hsa-miR-3135b, hsa-miR-3137, hsa-miR-3139,
hsa-miR-3148, hsa-miR-3149, hsa-miR-3150a-3p, hsa-miR-3150b-3p, hsa-miR-3151-5p, hsa-miR-3152-3p, hsa-miR-3152-5p, hsa-miR-3154, hsa-miR-3155a, hsa-miR-3155b, hsa-miR-3156-5p, hsa-miR-3157-3p, hsa-miR-3157-5p, hsa-miR-3160-3p, hsa-miR-3161, hsa-miR-3162-3p, hsa-miR-3162-5p, hsa-miR-3163, hsa-miR-3164, hsa-miR-3166, hsa-miR-3170, hsa-miR-3175, hsa-miR-3176, hsa-miR-3178, hsa-miR-3183,
hsa-miR-3184-5p, hsa-miR-3185, hsa-miR-3187-3p, hsa-miR-3187-5p, hsa-miR-3188, hsa-miR-3190-5p, hsa-miR-3191-3p, hsa-miR-3191-5p, hsa-miR-32-5p, hsa-miR-3202, hsa-miR-320a-3p, hsa-miR-320b, hsa-miR-323b-3p, hsa-miR-324-5p, hsa-miR-326, hsa-miR-328-3p, hsa-miR-329-3p, hsa-miR-330-5p, hsa-miR-331-3p, hsa-miR-335-3p, hsa-miR-335-5p, hsa-miR-338-3p, hsa-miR-338-5p, hsa-miR-339-3p, hsa-miR-33a-5p,
hsa-miR-33b-5p, hsa-miR-340-5p, hsa-miR-342-3p, hsa-miR-342-5p, hsa-miR-346, hsa-miR-34a-5p, hsa-miR-34b-3p, hsa-miR-34b-5p, hsa-miR-34c-5p, hsa-miR-3605-5p, hsa-miR-3606-3p, hsa-miR-3609, hsa-miR-361-3p, hsa-miR-361-5p, hsa-miR-3611, hsa-miR-3612, hsa-miR-3613-3p, hsa-miR-3614-3p, hsa-miR-3614-5p, hsa-miR-3615, hsa-miR-3616-5p, hsa-miR-3617-5p, hsa-miR-3619-5p, hsa-miR-362-3p, hsa-miR-362-5p,
hsa-miR-3622a-3p, hsa-miR-3622b-3p, hsa-miR-3622b-5p, hsa-miR-363-3p, hsa-miR-363-5p, hsa-miR-3649, hsa-miR-3650, hsa-miR-3652, hsa-miR-3658, hsa-miR-365a-3p, hsa-miR-365b-3p, hsa-miR-3662, hsa-miR-3663-5p, hsa-miR-3664-5p, hsa-miR-3665, hsa-miR-3666, hsa-miR-367-3p, hsa-miR-367-5p, hsa-miR-3671, hsa-miR-3672, hsa-miR-3674, hsa-miR-3678-3p, hsa-miR-3678-5p, hsa-miR-3679-3p, hsa-miR-3680-3p,
hsa-miR-3680-5p, hsa-miR-3682-5p, hsa-miR-3685, hsa-miR-3686, hsa-miR-3688-3p, hsa-miR-3689d, hsa-miR-369-3p, hsa-miR-3691-3p, hsa-miR-3691-5p, hsa-miR-3692-3p, hsa-miR-3692-5p, hsa-miR-370-3p, hsa-miR-3714, hsa-miR-371b-3p, hsa-miR-371b-5p, hsa-miR-372-3p, hsa-miR-373-3p, hsa-miR-373-5p, hsa-miR-374a-3p, hsa-miR-374a-5p, hsa-miR-374b-3p, hsa-miR-374b-5p, hsa-miR-374c-5p, hsa-miR-375-3p, hsa-miR-376a-3p,
hsa-miR-376b-3p, hsa-miR-376b-5p, hsa-miR-376c-5p, hsa-miR-377-5p, hsa-miR-378a-3p, hsa-miR-378a-5p, hsa-miR-378b, hsa-miR-378c, hsa-miR-378d, hsa-miR-378e, hsa-miR-378f, hsa-miR-378h, hsa-miR-378i, hsa-miR-381-3p, hsa-miR-381-5p, hsa-miR-382-3p, hsa-miR-384, hsa-miR-3910, hsa-miR-3914, hsa-miR-3916, hsa-miR-3919, hsa-miR-3922-3p, hsa-miR-3924, hsa-miR-3926, hsa-miR-3927-3p,
hsa-miR-3927-5p, hsa-miR-3928-3p, hsa-miR-3929, hsa-miR-3934-3p, hsa-miR-3934-5p, hsa-miR-3936, hsa-miR-3940-3p, hsa-miR-3941, hsa-miR-3972, hsa-miR-3975, hsa-miR-3976, hsa-miR-409-3p, hsa-miR-410-3p, hsa-miR-411-5p, hsa-miR-421, hsa-miR-422a, hsa-miR-423-3p, hsa-miR-423-5p, hsa-miR-424-5p, hsa-miR-425-3p, hsa-miR-425-5p, hsa-miR-4252, hsa-miR-4253, hsa-miR-4254, hsa-miR-4260,
hsa-miR-4261, hsa-miR-4262, hsa-miR-4270, hsa-miR-4271, hsa-miR-4277, hsa-miR-4279, hsa-miR-4280, hsa-miR-4282, hsa-miR-4284, hsa-miR-4286, hsa-miR-4287, hsa-miR-4288, hsa-miR-429, hsa-miR-4292, hsa-miR-4294, hsa-miR-4295, hsa-miR-4297, hsa-miR-4299, hsa-miR-4300, hsa-miR-4301, hsa-miR-4306, hsa-miR-4308, hsa-miR-4311, hsa-miR-4316, hsa-miR-4317,
hsa-miR-4318, hsa-miR-4320, hsa-miR-4324, hsa-miR-4325, hsa-miR-4327, hsa-miR-4328, hsa-miR-433-3p, hsa-miR-4420, hsa-miR-4423-5p, hsa-miR-4424, hsa-miR-4426, hsa-miR-4430, hsa-miR-4433a-3p, hsa-miR-4434, hsa-miR-4435, hsa-miR-4436a, hsa-miR-4436b-5p, hsa-miR-4438, hsa-miR-4441, hsa-miR-4451, hsa-miR-4453, hsa-miR-4454, hsa-miR-4455, hsa-miR-4456, hsa-miR-4458,
hsa-miR-4469, hsa-miR-4471, hsa-miR-4478, hsa-miR-448, hsa-miR-4480, hsa-miR-4481, hsa-miR-4482-3p, hsa-miR-4482-5p, hsa-miR-4483, hsa-miR-4485-5p, hsa-miR-449a, hsa-miR-449b-3p, hsa-miR-449c-5p, hsa-miR-4500, hsa-miR-4505, hsa-miR-450a-1-3p, hsa-miR-450a-2-3p, hsa-miR-450a-5p, hsa-miR-450b-5p, hsa-miR-4510, hsa-miR-4511, hsa-miR-4512, hsa-miR-4514, hsa-miR-4516, hsa-miR-4517,
hsa-miR-451a, hsa-miR-451b, hsa-miR-452-5p, hsa-miR-4522, hsa-miR-4524a-3p, hsa-miR-4524a-5p, hsa-miR-4524b-3p, hsa-miR-4524b-5p, hsa-miR-4525, hsa-miR-4530, hsa-miR-4531, hsa-miR-4534, hsa-miR-4537, hsa-miR-4538, hsa-miR-454-3p, hsa-miR-454-5p, hsa-miR-455-3p, hsa-miR-455-5p, hsa-miR-4633-5p, hsa-miR-4635, hsa-miR-4638-3p, hsa-miR-4638-5p, hsa-miR-4639-3p, hsa-miR-4640-5p, hsa-miR-4643,
hsa-miR-4644, hsa-miR-4645-3p, hsa-miR-4647, hsa-miR-4649-3p, hsa-miR-4649-5p, hsa-miR-4650-5p, hsa-miR-4651, hsa-miR-4659a-3p, hsa-miR-4659b-3p, hsa-miR-466, hsa-miR-4662b, hsa-miR-4664-5p, hsa-miR-4667-3p, hsa-miR-4668-5p, hsa-miR-4675, hsa-miR-4677-3p, hsa-miR-4678, hsa-miR-4680-3p, hsa-miR-4680-5p, hsa-miR-4682, hsa-miR-4685-3p, hsa-miR-4689, hsa-miR-4690-3p, hsa-miR-4691-3p, hsa-miR-4691-5p,
hsa-miR-4692, hsa-miR-4693-5p, hsa-miR-4694-3p, hsa-miR-4694-5p, hsa-miR-4695-3p, hsa-miR-4698, hsa-miR-4701-5p, hsa-miR-4703-3p, hsa-miR-4704-3p, hsa-miR-4705, hsa-miR-4707-3p, hsa-miR-4708-5p, hsa-miR-4709-3p, hsa-miR-4710, hsa-miR-4711-3p, hsa-miR-4711-5p, hsa-miR-4712-3p, hsa-miR-4715-3p, hsa-miR-4716-5p, hsa-miR-4719, hsa-miR-4720-3p, hsa-miR-4722-5p, hsa-miR-4723-3p, hsa-miR-4723-5p, hsa-miR-4724-5p,
hsa-miR-4725-3p, hsa-miR-4725-5p, hsa-miR-4726-3p, hsa-miR-4726-5p, hsa-miR-4728-5p, hsa-miR-4731-3p, hsa-miR-4731-5p, hsa-miR-4732-5p, hsa-miR-4733-3p, hsa-miR-4735-3p, hsa-miR-4735-5p, hsa-miR-4736, hsa-miR-4737, hsa-miR-4738-3p, hsa-miR-4739, hsa-miR-4741, hsa-miR-4742-3p, hsa-miR-4743-5p, hsa-miR-4745-5p, hsa-miR-4752, hsa-miR-4753-3p, hsa-miR-4753-5p, hsa-miR-4755-3p, hsa-miR-4756-5p, hsa-miR-4757-3p,
hsa-miR-4761-3p, hsa-miR-4761-5p, hsa-miR-4762-5p, hsa-miR-4763-3p, hsa-miR-4768-3p, hsa-miR-4768-5p, hsa-miR-4770, hsa-miR-4771, hsa-miR-4772-3p, hsa-miR-4773, hsa-miR-4774-3p, hsa-miR-4775, hsa-miR-4781-3p, hsa-miR-4783-5p, hsa-miR-4784, hsa-miR-4786-5p, hsa-miR-4789-3p, hsa-miR-4789-5p, hsa-miR-4793-5p, hsa-miR-4795-3p, hsa-miR-4795-5p, hsa-miR-4796-3p, hsa-miR-4797-5p, hsa-miR-4798-3p, hsa-miR-4801,
hsa-miR-4804-3p, hsa-miR-483-3p, hsa-miR-483-5p, hsa-miR-484, hsa-miR-485-5p, hsa-miR-486-5p, hsa-miR-487a-3p, hsa-miR-488-5p, hsa-miR-490-3p, hsa-miR-490-5p, hsa-miR-491-5p, hsa-miR-492, hsa-miR-493-3p, hsa-miR-493-5p, hsa-miR-494-3p, hsa-miR-495-3p, hsa-miR-496, hsa-miR-497-3p, hsa-miR-497-5p, hsa-miR-498-5p, hsa-miR-499a-3p, hsa-miR-499a-5p, hsa-miR-499b-3p, hsa-miR-5000-3p, hsa-miR-5000-5p,
hsa-miR-5001-3p, hsa-miR-5002-5p, hsa-miR-5003-5p, hsa-miR-5006-5p, hsa-miR-5007-5p, hsa-miR-5009-3p, hsa-miR-500a-3p, hsa-miR-500a-5p, hsa-miR-500b-5p, hsa-miR-501-5p, hsa-miR-5010-5p, hsa-miR-5011-5p, hsa-miR-503-3p, hsa-miR-503-5p, hsa-miR-504-3p, hsa-miR-506-3p, hsa-miR-507, hsa-miR-508-3p, hsa-miR-508-5p, hsa-miR-5089-3p, hsa-miR-5089-5p, hsa-miR-509-3p, hsa-miR-511-3p, hsa-miR-512-3p, hsa-miR-513a-3p,
hsa-miR-513a-5p, hsa-miR-513b-5p, hsa-miR-513c-3p, hsa-miR-516a-3p, hsa-miR-516b-3p, hsa-miR-5187-5p, hsa-miR-5189-5p, hsa-miR-518a-5p, hsa-miR-518c-5p, hsa-miR-5190, hsa-miR-5193, hsa-miR-5194, hsa-miR-5196-3p, hsa-miR-5197-3p, hsa-miR-519a-3p, hsa-miR-519b-3p, hsa-miR-519c-3p, hsa-miR-519d-3p, hsa-miR-520a-3p, hsa-miR-520a-5p, hsa-miR-520b-3p, hsa-miR-520c-3p, hsa-miR-520d-3p, hsa-miR-520e-3p, hsa-miR-520g-3p,
hsa-miR-520h, hsa-miR-525-5p, hsa-miR-526b-3p, hsa-miR-526b-5p, hsa-miR-527, hsa-miR-532-5p, hsa-miR-541-3p, hsa-miR-542-3p, hsa-miR-543, hsa-miR-544b, hsa-miR-545-3p, hsa-miR-548a-5p, hsa-miR-548ab, hsa-miR-548ad-5p, hsa-miR-548ae-5p, hsa-miR-548ah-5p, hsa-miR-548aj-5p, hsa-miR-548ak, hsa-miR-548am-5p, hsa-miR-548an, hsa-miR-548ap-5p, hsa-miR-548aq-5p, hsa-miR-548ar-5p, hsa-miR-548as-5p, hsa-miR-548au-3p,
hsa-miR-548au-5p, hsa-miR-548av-5p, hsa-miR-548aw, hsa-miR-548ay-5p, hsa-miR-548b-3p, hsa-miR-548b-5p, hsa-miR-548bb-5p, hsa-miR-548c-3p, hsa-miR-548c-5p, hsa-miR-548d-5p, hsa-miR-548e-5p, hsa-miR-548f-5p, hsa-miR-548g-3p, hsa-miR-548g-5p, hsa-miR-548h-5p, hsa-miR-548i, hsa-miR-548j-5p, hsa-miR-548k, hsa-miR-548l, hsa-miR-548m, hsa-miR-548o-5p, hsa-miR-548s, hsa-miR-548v, hsa-miR-548w, hsa-miR-548x-5p,
hsa-miR-548y, hsa-miR-550a-3p, hsa-miR-552-3p, hsa-miR-552-5p, hsa-miR-557, hsa-miR-5571-3p, hsa-miR-5571-5p, hsa-miR-5572, hsa-miR-5580-3p, hsa-miR-5581-3p, hsa-miR-5581-5p, hsa-miR-5582-5p, hsa-miR-5586-3p, hsa-miR-5586-5p, hsa-miR-5587-5p, hsa-miR-5589-3p, hsa-miR-5589-5p, hsa-miR-559, hsa-miR-5590-3p, hsa-miR-5591-3p, hsa-miR-5591-5p, hsa-miR-564, hsa-miR-567, hsa-miR-5681b, hsa-miR-5682,
hsa-miR-5685, hsa-miR-5688, hsa-miR-569, hsa-miR-5690, hsa-miR-5692a, hsa-miR-5692b, hsa-miR-5692c, hsa-miR-5693, hsa-miR-5696, hsa-miR-5698, hsa-miR-570-3p, hsa-miR-5700, hsa-miR-5703, hsa-miR-573, hsa-miR-574-3p, hsa-miR-574-5p, hsa-miR-576-5p, hsa-miR-5787, hsa-miR-579-3p, hsa-miR-582-5p, hsa-miR-583, hsa-miR-584-5p, hsa-miR-585-3p, hsa-miR-585-5p, hsa-miR-586,
hsa-miR-588, hsa-miR-589-5p, hsa-miR-590-3p, hsa-miR-591, hsa-miR-593-3p, hsa-miR-595, hsa-miR-599, hsa-miR-603, hsa-miR-605-5p, hsa-miR-607, hsa-miR-6072, hsa-miR-6073, hsa-miR-6077, hsa-miR-6078, hsa-miR-608, hsa-miR-6080, hsa-miR-6081, hsa-miR-6083, hsa-miR-6085, hsa-miR-6086, hsa-miR-6088, hsa-miR-612, hsa-miR-6124, hsa-miR-6127, hsa-miR-6129,
hsa-miR-6130, hsa-miR-6131, hsa-miR-6133, hsa-miR-6134, hsa-miR-615-3p, hsa-miR-615-5p, hsa-miR-616-5p, hsa-miR-618, hsa-miR-619-5p, hsa-miR-624-3p, hsa-miR-624-5p, hsa-miR-625-3p, hsa-miR-627-3p, hsa-miR-627-5p, hsa-miR-628-5p, hsa-miR-629-3p, hsa-miR-630, hsa-miR-632, hsa-miR-633, hsa-miR-635, hsa-miR-636, hsa-miR-637, hsa-miR-640, hsa-miR-641, hsa-miR-642a-5p,
hsa-miR-642b-5p, hsa-miR-643, hsa-miR-646, hsa-miR-6499-3p, hsa-miR-6499-5p, hsa-miR-650, hsa-miR-6500-3p, hsa-miR-6501-5p, hsa-miR-6503-3p, hsa-miR-6504-3p, hsa-miR-6506-5p, hsa-miR-6507-5p, hsa-miR-6508-3p, hsa-miR-6509-3p, hsa-miR-651-3p, hsa-miR-651-5p, hsa-miR-6510-3p, hsa-miR-6510-5p, hsa-miR-6511a-3p, hsa-miR-6511a-5p, hsa-miR-6511b-3p, hsa-miR-6512-3p, hsa-miR-6513-3p, hsa-miR-6516-5p, hsa-miR-652-3p,
hsa-miR-653-5p, hsa-miR-654-3p, hsa-miR-654-5p, hsa-miR-655-3p, hsa-miR-655-5p, hsa-miR-658, hsa-miR-660-3p, hsa-miR-661, hsa-miR-662, hsa-miR-663a, hsa-miR-664a-3p, hsa-miR-664b-3p, hsa-miR-665, hsa-miR-668-3p, hsa-miR-6715b-3p, hsa-miR-6716-5p, hsa-miR-6720-3p, hsa-miR-6720-5p, hsa-miR-6721-5p, hsa-miR-6722-3p, hsa-miR-6726-5p, hsa-miR-6728-3p, hsa-miR-6729-5p, hsa-miR-6730-5p, hsa-miR-6731-5p,
hsa-miR-6734-3p, hsa-miR-6734-5p, hsa-miR-6735-3p, hsa-miR-6736-3p, hsa-miR-6737-5p, hsa-miR-6738-5p, hsa-miR-6741-3p, hsa-miR-6742-3p, hsa-miR-6742-5p, hsa-miR-6745, hsa-miR-6746-5p, hsa-miR-6747-3p, hsa-miR-6747-5p, hsa-miR-6748-5p, hsa-miR-6749-3p, hsa-miR-6754-5p, hsa-miR-6756-5p, hsa-miR-6757-3p, hsa-miR-6757-5p, hsa-miR-6758-5p, hsa-miR-6759-3p, hsa-miR-6760-3p, hsa-miR-6760-5p, hsa-miR-6762-5p, hsa-miR-6763-5p,
hsa-miR-6764-3p, hsa-miR-6764-5p, hsa-miR-6765-3p, hsa-miR-6765-5p, hsa-miR-6766-5p, hsa-miR-6768-3p, hsa-miR-6769a-3p, hsa-miR-6769a-5p, hsa-miR-6769b-3p, hsa-miR-6769b-5p, hsa-miR-6770-5p, hsa-miR-6771-5p, hsa-miR-6773-3p, hsa-miR-6774-5p, hsa-miR-6777-3p, hsa-miR-6778-3p, hsa-miR-6780b-5p, hsa-miR-6781-3p, hsa-miR-6781-5p, hsa-miR-6783-3p, hsa-miR-6783-5p, hsa-miR-6785-5p, hsa-miR-6786-3p, hsa-miR-6787-3p, hsa-miR-6789-3p,
hsa-miR-6790-3p, hsa-miR-6791-3p, hsa-miR-6791-5p, hsa-miR-6792-3p, hsa-miR-6792-5p, hsa-miR-6795-5p, hsa-miR-6797-5p, hsa-miR-6798-5p, hsa-miR-6799-5p, hsa-miR-6804-5p, hsa-miR-6805-5p, hsa-miR-6807-5p, hsa-miR-6808-3p, hsa-miR-6808-5p, hsa-miR-6809-3p, hsa-miR-6810-5p, hsa-miR-6812-5p, hsa-miR-6813-5p, hsa-miR-6814-5p, hsa-miR-6816-3p, hsa-miR-6817-3p, hsa-miR-6818-3p, hsa-miR-6819-5p, hsa-miR-6820-3p, hsa-miR-6820-5p,
hsa-miR-6821-3p, hsa-miR-6824-3p, hsa-miR-6825-5p, hsa-miR-6829-3p, hsa-miR-6830-5p, hsa-miR-6831-3p, hsa-miR-6831-5p, hsa-miR-6832-5p, hsa-miR-6833-3p, hsa-miR-6834-5p, hsa-miR-6835-3p, hsa-miR-6836-3p, hsa-miR-6838-5p, hsa-miR-6840-3p, hsa-miR-6841-5p, hsa-miR-6842-3p, hsa-miR-6843-3p, hsa-miR-6845-3p, hsa-miR-6845-5p, hsa-miR-6846-3p, hsa-miR-6846-5p, hsa-miR-6848-3p, hsa-miR-6848-5p, hsa-miR-6849-3p, hsa-miR-6851-5p,
hsa-miR-6852-5p, hsa-miR-6853-5p, hsa-miR-6854-3p, hsa-miR-6855-5p, hsa-miR-6856-5p, hsa-miR-6857-5p, hsa-miR-6858-5p, hsa-miR-6859-3p, hsa-miR-6859-5p, hsa-miR-6860, hsa-miR-6862-5p, hsa-miR-6864-3p, hsa-miR-6866-3p, hsa-miR-6866-5p, hsa-miR-6867-3p, hsa-miR-6867-5p, hsa-miR-6869-5p, hsa-miR-6870-5p, hsa-miR-6871-3p, hsa-miR-6872-3p, hsa-miR-6873-3p, hsa-miR-6873-5p, hsa-miR-6877-5p, hsa-miR-6878-5p, hsa-miR-6880-5p,
hsa-miR-6881-3p, hsa-miR-6883-3p, hsa-miR-6883-5p, hsa-miR-6884-5p, hsa-miR-6885-3p, hsa-miR-6887-5p, hsa-miR-6888-3p, hsa-miR-6888-5p, hsa-miR-6890-3p, hsa-miR-6890-5p, hsa-miR-6891-3p, hsa-miR-6892-3p, hsa-miR-6893-3p, hsa-miR-6893-5p, hsa-miR-6894-5p, hsa-miR-6895-3p, hsa-miR-7-1-3p, hsa-miR-7-2-3p, hsa-miR-7-5p, hsa-miR-708-3p, hsa-miR-708-5p, hsa-miR-7107-5p, hsa-miR-7110-3p, hsa-miR-7111-3p, hsa-miR-7111-5p,
hsa-miR-7113-3p, hsa-miR-7114-5p, hsa-miR-7150, hsa-miR-7151-3p, hsa-miR-7152-3p, hsa-miR-7152-5p, hsa-miR-7153-3p, hsa-miR-7154-5p, hsa-miR-7155-5p, hsa-miR-7158-3p, hsa-miR-7159-3p, hsa-miR-7160-5p, hsa-miR-7162-3p, hsa-miR-7162-5p, hsa-miR-744-3p, hsa-miR-744-5p, hsa-miR-7515, hsa-miR-758-3p, hsa-miR-761, hsa-miR-762, hsa-miR-764, hsa-miR-766-3p, hsa-miR-767-5p, hsa-miR-769-5p, hsa-miR-770-5p,
hsa-miR-7703, hsa-miR-7704, hsa-miR-7845-5p, hsa-miR-7847-3p, hsa-miR-7851-3p, hsa-miR-7854-3p, hsa-miR-7855-5p, hsa-miR-7856-5p, hsa-miR-7973, hsa-miR-7977, hsa-miR-8054, hsa-miR-8055, hsa-miR-8056, hsa-miR-8057, hsa-miR-8059, hsa-miR-8060, hsa-miR-8063, hsa-miR-8077, hsa-miR-8079, hsa-miR-8080, hsa-miR-8081, hsa-miR-8082, hsa-miR-8083, hsa-miR-8084, hsa-miR-8085,
hsa-miR-8086, hsa-miR-8087, hsa-miR-8485, hsa-miR-873-3p, hsa-miR-873-5p, hsa-miR-875-5p, hsa-miR-877-3p, hsa-miR-877-5p, hsa-miR-885-5p, hsa-miR-887-3p, hsa-miR-888-5p, hsa-miR-889-3p, hsa-miR-889-5p, hsa-miR-891a-3p, hsa-miR-891a-5p, hsa-miR-891b, hsa-miR-892a, hsa-miR-892b, hsa-miR-9-3p, hsa-miR-9-5p, hsa-miR-920, hsa-miR-922, hsa-miR-924, hsa-miR-92a-2-5p, hsa-miR-92a-3p,
hsa-miR-92b-3p, hsa-miR-92b-5p, hsa-miR-93-3p, hsa-miR-93-5p, hsa-miR-933, hsa-miR-935, hsa-miR-936, hsa-miR-937-5p, hsa-miR-939-3p, hsa-miR-939-5p, hsa-miR-940, hsa-miR-942-5p, hsa-miR-95-5p, hsa-miR-96-5p, hsa-miR-98-5p, hsa-miR-99a-5p

microRNA set: Toll-like receptor signaling pathway
